psoriasis
Homo sapiens, Alliance of Genome Resources disease annotations

A skin disease that is characterized by patches of thick red skin and silvery scales.

Identifier: DOID:8893
Synonyms: palmoplantaris pustulosis; PALMOPLANTAR PUSTULOSIS; Psoriases; pustular psoriasis 2; pustular psoriasis of palms and soles; pustulosis of palms and soles
Parent terms: is a autoimmune disease of skin and connective tissue; is a primary immunodeficiency disease; is a Papulosquamous Skin Diseases
Child terms with annotated genes: pustular psoriasis 14 (1); psoriasis 2 (1); psoriasis 7 (1); psoriasis 15 (1); psoriasis 1 (1); psoriasis 13 (1); pustulosis of palm and sole (2); psoriatic arthritis (14)
Evidence codes: IAGP association of genotype and phenotype; IDA direct assay; IEA electronic annotation; IEP expression pattern; IMP mutant phenotype

Associated genes (87):
- ADRB2 (adrenoceptor beta 2): marker, IEP PMID:8763426 | implicated, IAGP PMID:15265530
- AGER (advanced glycosylation end-product specific receptor): implicated, IAGP PMID:12029499
- ALB (albumin): implicated, IDA PMID:22607558
- ALOX12 (arachidonate 12-lipoxygenase, 12S type): marker, IEP PMID:8304420
- ANXA1 (annexin A1): marker, IEP PMID:8919037
- APOE (apolipoprotein E): implicated, IAGP PMID:19499236; IAGP PMID:16433808
- ARPC4 (actin related protein 2/3 complex subunit 4): implicated via orthology, IEA based on Arpc4 (Mmu)
- BANK1 (B cell scaffold protein with ankyrin repeats 1): implicated, IAGP PMID:21989138
- C2 (complement C2): implicated, IAGP PMID:6559061
- CADM2 (cell adhesion molecule 2): implicated, IAGP PMID:21864505
- CAST (calpastatin): implicated, IDA PMID:15654835
- CAT (catalase): marker, IEP PMID:12165738; IEP PMID:12602965
- CAV1 (caveolin 1): marker, IEP PMID:12366416
- CCL20 (C-C motif chemokine ligand 20): marker, IEP PMID:10843722; IEP PMID:16081850
- CCR2 (C-C motif chemokine receptor 2): marker, IEP PMID:15370700
- CCR5 (C-C motif chemokine receptor 5): marker, IEP PMID:23954573
- CCR6 (C-C motif chemokine receptor 6): marker, IEP PMID:10843722
- CD40 (CD40 molecule): implicated, IAGP PMID:21645569
- CDKN1A (cyclin dependent kinase inhibitor 1A): marker, IEP PMID:7636313
- CFB (complement factor B): implicated, IAGP PMID:6559061
- CFH (complement factor H): marker, IEP PMID:2973157
- CFI (complement factor I): marker, IEP PMID:2973157
- CLU (clusterin): marker, IEP PMID:23522962
- COMT (catechol-O-methyltransferase): implicated, IDA PMID:24001377
- CRP (C-reactive protein): marker, IEP PMID:22503884; IEP PMID:22754198
- CTLA4 (cytotoxic T-lymphocyte associated protein 4): implicated, IMP PMID:10974034
- CX3CR1 (C-X3-C motif chemokine receptor 1): implicated, IAGP PMID:17002687
- CYP1A1 (cytochrome P450 family 1 subfamily A member 1): implicated, IAGP PMID:12713578
- DUSP1 (dual specificity phosphatase 1): marker, IEP PMID:22924482
- ELN (elastin): marker, IEP PMID:6893335
- EPAS1 (endothelial PAS domain protein 1): marker, IEP PMID:17495954
- FABP5 (fatty acid binding protein 5): marker, IEP PMID:16283139
- FCGR2A (Fc gamma receptor IIa): marker, IEP PMID:20471070
- FLT1 (fms related receptor tyrosine kinase 1): marker, IEP PMID:20980160
- GBA1 (glucosylceramidase beta 1): marker, IEP PMID:15610510
- GSTK1 (glutathione S-transferase kappa 1): marker, IEP PMID:27613512
- GSTM1 (glutathione S-transferase mu 1): marker, IEP PMID:27613512
- GSTP1 (glutathione S-transferase pi 1): marker, IEP PMID:21805023
- GSTT1 (glutathione S-transferase theta 1): marker, IEP PMID:27613512
- HIF1A (hypoxia inducible factor 1 subunit alpha): marker, IEP PMID:23517877; IEP PMID:17495954
- HLA-DQA1 (major histocompatibility complex, class II, DQ alpha 1): implicated, IAGP PMID:15009387
- HLA-DQB1 (major histocompatibility complex, class II, DQ beta 1): implicated, IAGP PMID:15009387
- ICAM1 (intercellular adhesion molecule 1): implicated, IMP PMID:16181457 | marker, IEP PMID:8094011; IEP PMID:2015706
- IGF1 (insulin like growth factor 1): marker, IEP PMID:21241374
- IL10 (interleukin 10): implicated, IAGP PMID:11298547
- IL13 (interleukin 13): implicated, IAGP PMID:23617596
- IL13RA1 (interleukin 13 receptor subunit alpha 1): marker, IEP PMID:14527737
- IL17A (interleukin 17A): implicated, IMP PMID:20926833 | marker, IEP PMID:23359500
- IL18 (interleukin 18): marker, IEP PMID:17611614; IEP PMID:22291810
- IL2 (interleukin 2): marker, IEP PMID:2448994
- IL20 (interleukin 20): implicated, IAGP PMID:21109726
- IL23R (interleukin 23 receptor): implicated, IAGP PMID:23093364; IAGP PMID:17587057; IAGP PMID:20978829
- IL25 (interleukin 25): marker, IEP PMID:23657503
- IL3 (interleukin 3): marker, IEP PMID:19889595
- IL32 (interleukin 32): marker, IEP PMID:28301691
- IL4 (interleukin 4): marker, IEP PMID:15039646
- IRAK1 (interleukin 1 receptor associated kinase 1): marker, IEP PMID:23018031
- ITGB2 (integrin subunit beta 2): implicated via orthology, IEA based on Itgb2 (Mmu)
- KDR (kinase insert domain receptor): marker, IEP PMID:20071151
- LTA (lymphotoxin alpha): implicated, IAGP PMID:12709814
- LTBR (lymphotoxin beta receptor): implicated via orthology, IEA based on tnfrsf1b (Dre)
- MBL2 (mannose binding lectin 2): implicated, IAGP PMID:23113841
- MKI67 (marker of proliferation Ki-67): marker, IEP PMID:22499302
- NAMPT (nicotinamide phosphoribosyltransferase): marker, IEP PMID:22151390
- NAT2 (N-acetyltransferase 2): implicated, IAGP PMID:19334527
- PSMB9 (proteasome 20S subunit beta 9): implicated, IAGP PMID:17581627
- PTPN22 (protein tyrosine phosphatase non-receptor type 22): implicated, IAGP PMID:18341666; IAGP PMID:18923449
- RBP4 (retinol binding protein 4): marker, IEP PMID:22151390
- S100A7 (S100 calcium binding protein A7): implicated via orthology, IEA based on S100a7a (Mmu)
- S100A7A (S100 calcium binding protein A7A): implicated via orthology, IEA based on S100a7a (Mmu)
- S100A7P3 (S100 calcium binding protein A7 pseudogene 3): implicated via orthology, IEA based on S100a7a (Mmu)
- SOD2 (superoxide dismutase 2): marker, IEP PMID:7744320
- SPINT1 (serine peptidase inhibitor, Kunitz type 1): implicated via orthology, IEA based on spint1a (Dre)
- SPTLC2 (serine palmitoyltransferase long chain base subunit 2): implicated via orthology, IEA based on Sptlc2 (Mmu)
- STAT3 (signal transducer and activator of transcription 3): implicated via orthology, IEA based on Stat3 (Mmu) | implicated, IMP PMID:20811392
- STAT4 (signal transducer and activator of transcription 4): implicated, IAGP PMID:19500629
- TAP1 (transporter 1, ATP binding cassette subfamily B member): implicated, IAGP PMID:11194890
- TAP2 (transporter 2, ATP binding cassette subfamily B member): implicated, IAGP PMID:17581627
- TGFB1 (transforming growth factor beta 1): marker, IEP PMID:15072741
- TLR2 (toll like receptor 2): marker, IEP PMID:23457721
- TLR4 (toll like receptor 4): marker, IEP PMID:23457721
- TNF (tumor necrosis factor): implicated, IAGP PMID:9326391; IMP PMID:16821276
- TNFRSF1A (TNF receptor superfamily member 1A): marker, IEP PMID:15998370
- TNFRSF1B (TNF receptor superfamily member 1B): implicated via orthology, IEA based on tnfrsf1b (Dre)
- TTC7A (tetratricopeptide repeat domain 7A): implicated via orthology, IEA based on Ttc7 (Mmu)
- VDR (vitamin D receptor): implicated, IAGP PMID:20716226; IAGP PMID:17763859; IAGP PMID:15864137; 2 more
- VEGFA (vascular endothelial growth factor A): implicated, IAGP PMID:14962110 | marker, IEP PMID:8064230; IEP PMID:20980160 | implicated via orthology, IEA based on Vegfa (Mmu)

Shown not to apply (5):
- IL13 : not implicated, IAGP PMID:21349879
- CFB : not implicated, IAGP PMID:2609873
- VDR : not implicated, IAGP PMID:24320988; IAGP PMID:21951018
- PTPN22 : not implicated, IAGP PMID:20039785; IAGP PMID:18341666
- AGER : not implicated, IAGP PMID:12029499

Further genes annotated to more specific terms (9):
AP1S3 CARD14 CCL4 HLA-C IL36RN MMP1 MMP3 PECAM1 TRAF3IP2
